Organism: Mus musculus
Source: Enrichr library MGI Mammalian Phenotype 2017
Set type: genes associated with a phenotype

Genes (201):
Zeb1, Ank2, Nuak2, Pde3b, Col2a1, Drd2, Slc47a1, Myd88, Pcsk1, Rnf10, Ryr1, Synj2, Brca1, Plxnb2, Ar, Cops4, Atxn2, Bpnt2, Prdx3, Grm8, Acadvl, Npy1r, Grb10, Becn2, Npy2r,
Bbs2, Pxylp1, Oca2, Shank3, Mc4r, Lpl, Prep, Thbs3, Prmt7, Cbl, Kdm8, Pla2g10, Cyp19a1, Mep1b, Tlr5, Snx5, Trpc1, Ahr, Igfbp3, Tnf, Trarg1, Epm2a, Crh, a, Slc52a3,
Lta, Ncoa3, Azgp1, Hsf2bp, Mstn, Thra, Ace, Sec16b, Bcam, Wdr13, Hfe, Snrpn, Sqstm1, Corin, Lepr, Bloc1s6, Smarca2, C1qtnf9, Eps15, Pon3, Limk2, Adam17, Capn5, Pomc, Mmp9,
Ptgs2, Serpina12, Per2, Lhcgr, H19, Stc2, Peg3, Ffar2, THUMPD3-AS1, Hdac6, Klf6, Fshr, Tgm2, Oma1, Gap43, Csf2, Bag3, Cdkn1a, Bbs10, Gpr12, Mtus1, Htr1b, Plekha1, Oprm1, Nos2,
Selenom, Brs3, Bbs7, Nf1, Mfap2, Bdnf, Il5, Stard5, Parvb, Als2, Sim1, Cdkn1b, Esr2, Cdk4, Atp8a1, Tacr3, Fgf21, Lztfl1, Pank1, Mthfd1, Zc3h4, Snap29, Col1a1, Fmr1, Iapp,
Klhdc2, Csmd1, Aff4, Dleu7, Gstp1, Idua, F2r, Trpv1, Tmod1, Akr1b10, Txndc2, Alms1, Sprn, Itpr3, Mc3r, Rapgef3, Pyy, Ppm1l, Cep19, Ube3a, Cartpt, Psat1, Smad3, Ppara, Cer1,
Clock, Sost, Trp53inp1, Celf4, Ptger1, Marveld2, Slc6a9, Snap25, Gck, Gdf15, Ntsr1, Dio1, Aga, Hnf4g, Trim32, Igf2r, Ikbkb, Nos3, Gcg, Cacna1e, Igsf1, Inpp1, Gucy2c, Fas, Gpc3,
Ppt1, Cdkn2c, Fgl1, Slco2b1, Hrh1, Tac2, Cspg4, Ddo, Icam1, Rdh16, Inhba, Adipoq, Gnrhr, Lep, Alpi, Sgcb, Mecp2, Socs2, Esr1, Agrp, Pik3c2g, Il1r1, Tub, Hprt1, Lin9,
Sptbn2

Gene set: MP:0001260 increased body weight
